Organism: Caenorhabditis elegans
Source: WormEnrichr library Coexpression Predicted GO Biological Process 2018
Set type: genes predicted for the term from their co-expression with genes already linked to it

Genes (72):
eri-1, ani-1, nasp-2, hira-1, cyb-1, dpl-1, rpa-1, hsr-9, cdk-1, rod-1, efl-1, npp-15, ubr-5, syf-3, dsh-2, lin-65, aspm-1, lin-53, pole-1, pcn-1, zen-4, rnr-1, mes-4, mtr-4, npp-21,
bmk-1, tftc-3, gon-4, pash-1, orc-5, plk-1, npp-10, rcor-1, lex-1, mus-101, rcq-5, drsh-1, fcd-2, msh-2, T16G12.6, scc-1, tim-1, mre-11, cfp-1, kle-2, spt-16, rad-51, mcm-4, skp-1, spd-5,
capg-2, ctf-4, athp-2, bub-3, sin-3, smgl-2, rnh-2, ubq-1, hcf-1, icp-1, lin-35, san-1, mcm-7, cku-70, rpa-2, him-17, apc-1, mcm-10, act-2, isw-1, fzy-1, slx-1

Set: production of small RNA involved in gene silencing by RNA (GO:0070918)
